GO term: GTP biosynthetic process
Species: Nakaseomyces glabratus CBS 138
Database: Gene Ontology annotations
Description: The chemical reactions and pathways resulting in the formation of GTP, guanosine triphosphate.
Identifier: GO:0006183
Synonyms: GTP anabolism; GTP biosynthesis; GTP formation; GTP synthesis
Parent terms: is a nucleoside triphosphate biosynthetic process; is a purine ribonucleotide biosynthetic process; is a purine ribonucleoside triphosphate biosynthetic process; is a GTP metabolic process
Aspect: biological process
Evidence codes: IEA electronic annotation

Genes annotated directly (1):
- CAGL0M13277g: acts upstream of or within, IEA
